Organism: Mus musculus
Source: Alliance of Genome Resources curated wild-type expression
Aspect: anatomical structure

Genes expressed here (33):
- Acta2 (actin alpha 2, smooth muscle, aorta): (TS24, immunohistochemistry) PMID:35317954; (TS28, immunohistochemistry) PMID:35317954; 3 more
- Acvrl1 (activin A receptor, type II-like 1): (TS28, knock-in reporter)
- Ar (androgen receptor): (TS27, immunohistochemistry) PMID:35317954; (TS28, immunohistochemistry) PMID:35317954; 1 more
- Arl13b (ADP-ribosylation factor-like 13B): (TS21, immunohistochemistry) PMID:25224227
- Arx (aristaless related homeobox): (TS20, immunohistochemistry) PMID:12379852; (TS22, immunohistochemistry) PMID:12379852
- Axl (AXL receptor tyrosine kinase): (TS28, knock-in reporter)
- Capn7 (calpain 7): (TS28, knock-in reporter)
- Casq2 (calsequestrin 2): (TS24, RNA in situ)
- Celf1 (CUGBP, Elav-like family member 1): (TS28, immunohistochemistry) PMID:17130239
- Cep164 (centrosomal protein 164): (TS28, knock-in reporter) PMID:31990917
- Chst3 (carbohydrate sulfotransferase 3): (TS28, knock-in reporter)
- Col6a1 (collagen, type VI, alpha 1): (TS24, RNA in situ)
- Col6a2 (collagen, type VI, alpha 2): (TS24, RNA in situ)
- Cyp26b1 (cytochrome P450, family 26, subfamily b, polypeptide 1): (TS22, RNA in situ); (TS24, RNA in situ)
- Gli3 (GLI-Kruppel family member GLI3): (TS27, RNA in situ) PMID:16958114
- Gstm6 (glutathione S-transferase, mu 6): (TS21, RNA in situ) PMID:19098141
- Hgf (hepatocyte growth factor): (TS23, immunohistochemistry) PMID:17170214; (TS26, immunohistochemistry) PMID:17170214
- Igfbp7 (insulin-like growth factor binding protein 7): (TS24, RNA in situ); (TS22, RNA in situ)
- Itga4 (integrin alpha 4): (TS24, RNA in situ)
- Itih5 (inter-alpha-trypsin inhibitor, heavy chain 5): (TS24, RNA in situ)
- Kpna2 (karyopherin subunit alpha 2): (TS28, RNA in situ)
- Myh11 (myosin, heavy polypeptide 11, smooth muscle): (TS28, RNA in situ) PMID:17452023; (TS28, RNA in situ)
- Neat1 (nuclear paraspeckle assembly transcript 1 (non-protein coding)): (TS28, RNA in situ) PMID:31299635
- Nono (non-POU-domain-containing, octamer binding protein): (TS28, immunohistochemistry) PMID:31299635
- Nr2f2 (nuclear receptor subfamily 2, group F, member 2): (TS26, immunohistochemistry) PMID:24780841; (TS26, immunohistochemistry) PMID:24899578; 4 more
- Pafah1b1 (platelet-activating factor acetylhydrolase, isoform 1b, subunit 1): (TS28, immunohistochemistry) PMID:13129914
- Pdlim3 (PDZ and LIM domain 3): (TS24, RNA in situ)
- Ptch1 (patched 1): (TS24, RNA in situ)
- Rarres2 (retinoic acid receptor responder (tazarotene induced) 2): (TS22, RNA in situ); (TS24, RNA in situ)
- Sfpq (splicing factor proline/glutamine rich (polypyrimidine tract binding protein associated)): (TS28, immunohistochemistry) PMID:31299635
- Smad4 (SMAD family member 4): (TS28, immunohistochemistry) PMID:27265621
- Tcf21 (transcription factor 21): (TS25, RNA in situ) PMID:11287187
- Tgfbr3 (transforming growth factor, beta receptor III): (TS28, immunohistochemistry) PMID:18236212; (TS22, immunohistochemistry) PMID:18236212; 4 more

Structure: peritubular myoid cell
Identifier: EMAPA:29110
Parent terms: part of seminiferous cord; part of primary sex cord; part of seminiferous tubule
